Organism: Homo sapiens
Source: miEAA, miRTarBase mature

microRNAs (33):
hsa-miR-1231, hsa-miR-5100, hsa-miR-4793-3p, hsa-miR-4786-5p, hsa-miR-7155-5p, hsa-miR-8089, hsa-miR-24-3p, hsa-miR-637, hsa-miR-1288-5p, hsa-miR-3134, hsa-miR-4794, hsa-miR-6804-5p, hsa-miR-6510-5p, hsa-miR-196a-5p, hsa-miR-2392, hsa-miR-664a-5p, hsa-miR-6089, hsa-miR-4667-5p, hsa-miR-5693, hsa-miR-4690-5p, hsa-miR-3165, hsa-miR-654-3p, hsa-miR-6849-3p, hsa-miR-4764-5p, hsa-miR-6165,
hsa-miR-92a-3p, hsa-miR-6788-3p, hsa-miR-6825-5p, hsa-miR-6807-5p, hsa-miR-4284, hsa-miR-4700-5p, hsa-miR-6869-5p, hsa-miR-6499-5p

microRNA set: KIF18B
